# PMC4521181-oncsis201520x8.pdf-131-SETBP1 SETBP1

Organism: Homo sapiens
Source: Enrichr library Rummagene transcription factors
Set type: gene sets mined from supplementary tables of open-access papers
Resource: https://rummagene.com/

Genes (71):
- ABCB7 (ATP binding cassette subfamily B member 7)
- ACAD9 (acyl-CoA dehydrogenase family member 9)
- ADPGK (ADP dependent glucokinase)
- ALDH4A1 (aldehyde dehydrogenase 4 family member A1)
- AMELX (amelogenin X-linked)
- AMELY (amelogenin Y-linked)
- ANKRD46 (ankyrin repeat domain 46)
- ARHGAP29 (Rho GTPase activating protein 29)
- ATP6V1H (ATPase H+ transporting V1 subunit H)
- BRF2 (BRF2 general transcription factor IIIB subunit)
- CADM3 (cell adhesion molecule 3)
- CCDC117 (coiled-coil domain containing 117)
- CCDC47 (coiled-coil domain containing 47)
- CD3D (CD3 delta subunit of T-cell receptor complex)
- CDH9 (cadherin 9)
- CEP41 (centrosomal protein 41)
- CSF2RB (colony stimulating factor 2 receptor subunit beta)
- CYTL1 (cytokine like 1)
- DIPK1A (divergent protein kinase domain 1A)
- DNAH7 (dynein axonemal heavy chain 7)
- DSCAML1 (DS cell adhesion molecule like 1)
- FAAP24 (FA core complex associated protein 24)
- FAM117A (family with sequence similarity 117 member A)
- FEZF2 (FEZ family zinc finger 2)
- GLUL (glutamate-ammonia ligase)
- GSC2 (goosecoid homeobox 2)
- HCCS (holocytochrome c synthase)
- HRK (harakiri, BCL2 interacting protein)
- IL33 (interleukin 33)
- IMPDH1 (inosine monophosphate dehydrogenase 1)
- KRT13 (keratin 13)
- LPAR3 (lysophosphatidic acid receptor 3)
- MAST1 (microtubule associated serine/threonine kinase 1)
- MBP (myelin basic protein)
- MTCH2 (mitochondrial carrier 2)
- MUC19 (mucin 19, oligomeric (gene/pseudogene))
- NIPA1 (NIPA magnesium transporter 1)
- NKG7 (natural killer cell granule protein 7)
- NRM (nurim)
- NT5E (5'-nucleotidase ecto)
- NUDT16L1 (nudix hydrolase 16 like 1)
- OCLN (occludin)
- OPA1 (OPA1 mitochondrial dynamin like GTPase)
- POLM (DNA polymerase mu)
- PRR18 (proline rich 18)
- PRSS50 (serine protease 50)
- PRSS58 (serine protease 58)
- PTGER4 (prostaglandin E receptor 4)
- SCGB3A1 (secretoglobin family 3A member 1)
- SCRG1 (stimulator of chondrogenesis 1)
- SH2D1A (SH2 domain containing 1A)
- SLC10A7 (solute carrier family 10 member 7)
- SLC16A8 (solute carrier family 16 member 8)
- SLC39A13 (solute carrier family 39 member 13)
- SLCO1C1 (solute carrier organic anion transporter family member 1C1)
- SNAPIN (SNAP associated protein)
- SOX3 (SRY-box transcription factor 3)
- SOX6 (SRY-box transcription factor 6)
- SPINT1 (serine peptidase inhibitor, Kunitz type 1)
- SRBD1 (S1 RNA binding domain 1)
- TIPIN (TIMELESS interacting protein)
- TLR2 (toll like receptor 2)
- TOLLIP (toll interacting protein)
- TRRAP (transformation/transcription domain associated protein)
- UBE2M (ubiquitin conjugating enzyme E2 M)
- UBE2V2 (ubiquitin conjugating enzyme E2 V2)
- YIPF2 (Yip1 domain family member 2)
- ZBTB48 (zinc finger and BTB domain containing 48)
- ZFP90 (ZFP90 zinc finger protein)
- ZNF22 (zinc finger protein 22)
- ZNF697 (zinc finger protein 697)

Study: PMC4521181
